microRNA set: negative regulation of voltage-gated calcium channel activity (GO:1901386)
Species: Homo sapiens
Database: miEAA, GO Annotations mature

microRNAs (4):
hsa-miR-200c-3p hsa-miR-208a-3p hsa-miR-208b-3p hsa-miR-93-5p
